progressive supranuclear palsy
Rattus norvegicus, Alliance of Genome Resources disease annotations

A movement disease that is characterized by serious and progressive problems with control of gait and balance, along with complex eye movement and thinking problems. It involves gradual deterioration and death of specific volumes of the brain.

Identifier: DOID:678
Synonyms: Familial Progressive Supranuclear Palsy; Progressive Supranuclear Ophthalmoplegia; progressive supranuclear palsies; PSP; Richardson's Syndrome; Richardson Syndrome
Parent terms: is a movement disease; is a ophthalmoplegia; is a basal ganglia disease; is a tauopathy
Evidence codes: IEA electronic annotation

Associated genes (8):
- Map2k6 (mitogen-activated protein kinase kinase 6): implicated via orthology, IEA based on MAP2K6 (Hsa)
- Mapt (microtubule-associated protein tau): implicated via orthology, IEA based on MAPT (Hsa)
- Nat1 (N-acetyltransferase 1): implicated via orthology, IEA based on NAT2 (Hsa)
- Nat2 (N-acetyltransferase 2): implicated via orthology, IEA based on NAT2 (Hsa)
- Nat3 (N-acetyltransferase 3): implicated via orthology, IEA based on NAT2 (Hsa)
- Ogg1 (8-oxoguanine DNA glycosylase): marker via orthology, IEA based on OGG1 (Hsa)
- Sod1 (superoxide dismutase 1): marker via orthology, IEA based on SOD1 (Hsa)
- Tardbp (TAR DNA binding protein): marker via orthology, IEA based on TARDBP (Hsa)
